Organism: Drosophila melanogaster
Source: FlyBase gene groups

Members (3):
- Gp93 (Glycoprotein 93)
- Hsp83
- Trap1 (Trap1)

Gene group: Heat shock protein 90 chaperones (HSP90)
Identifier: FBgg0000500
Parent terms: subgroup of Atp-dependent protein folding chaperones (PFC); subgroup of Heat shock proteins (HSP)
